Disease: Microcephaly, Short Stature, and Impaired Glucose Metabolism 2
Species: Homo sapiens
Database: Rat Genome Database disease ontology annotations
Identifier: DOID:9006272
Synonyms: MSSGM2
Parent terms: is a Microcephaly, Short Stature, and Impaired Glucose Metabolism
Evidence codes: IAGP association of genotype and phenotype

Genes annotated directly (1):
- PPP1R15B (protein phosphatase 1 regulatory subunit 15B): IAGP from OMIM; IAGP from ClinVar PMID:25741868; IAGP from ClinVar PMID:28492532
